GO term: mRNA transcription by RNA polymerase II
Species: Mus musculus
Database: Gene Ontology annotations
Description: The cellular synthesis of messenger RNA (mRNA) from a DNA template by RNA polymerase II, originating at an RNA polymerase II promoter.
Identifier: GO:0042789
Synonyms: mRNA transcription from Pol II promoter; mRNA transcription from RNA polymerase II promoter
Parent terms: is a transcription by RNA polymerase II; is a mRNA transcription
Aspect: biological process
Evidence codes: IBA biological aspect of ancestor; IDA direct assay; IEA electronic annotation; IMP mutant phenotype; ISO sequence orthology; ISS sequence or structural similarity; NAS non-traceable author statement

Genes annotated directly (33):
- Anxa2 (annexin A2): involved in, IDA PMID:23415230
- Ap3b1 (adaptor-related protein complex 3, beta 1 subunit): acts upstream of or within negative effect, IMP (part of gene expression; has input Mmp2; has input Mmp9) PMID:31272455
- Atf2 (activating transcription factor 2): involved in, IMP (part of gene expression; has input Rb1) PMID:18638549
- Atf4 (activating transcription factor 4): involved in, IDA PMID:11106749
- C5ar1 (complement component 5a receptor 1): involved in, ISS; IEA; ISO
- Creb1 (cAMP responsive element binding protein 1): involved in, IEA
- Enpp1 (ectonucleotide pyrophosphatase/phosphodiesterase 1): involved in, IMP (has input Fgf23) PMID:22359666; IMP (occurs in osteoblast; has input Sost) PMID:25260930; IMP (occurs in osteocyte; has input Sost) PMID:25260930; IMP (occurs in subcutaneous adipocyte; has input Cpt1a; has input Slc2a4) PMID:25368121; 1 more
- Flna (filamin, alpha): involved in, ISO
- Foxe3 (forkhead box E3): involved in, ISS; IEA; ISO
- Hltf (helicase-like transcription factor): involved in, IDA PMID:23415230
- Med1 (mediator complex subunit 1): involved in, IMP (has input Rarb) PMID:16723356
- Ncbp1 (nuclear cap binding protein subunit 1): involved in, NAS PMID:26382858; IEA; ISO
- Ncbp2 (nuclear cap binding protein subunit 2): involved in, IEA
- Ncbp3 (nuclear cap binding subunit 3): involved in, NAS PMID:26382858
- Ncoa1 (nuclear receptor coactivator 1): involved in, IEA; ISO
- Ncoa2 (nuclear receptor coactivator 2): involved in, NAS PMID:9430642; ISS
- Nfkbiz (nuclear factor of kappa light polypeptide gene enhancer in B cells inhibitor, zeta): involved in, IDA (has input Il10) PMID:27129283; IMP (has input Il10) PMID:27129283
- Nr1h2 (nuclear receptor subfamily 1, group H, member 2): involved in, ISS
- Polr2a (polymerase (RNA) II (DNA directed) polypeptide A): involved in, IBA
- Rara (retinoic acid receptor, alpha): involved in, NAS PMID:9430642; IEA; ISO
- Rxra (retinoid X receptor alpha): involved in, IDA PMID:1312497; IDA PMID:8910441; NAS PMID:9430642; IEA; 2 more
- Rxrb (retinoid X receptor beta): involved in, ISS
- S100a10 (S100 calcium binding protein A10 (calpactin)): involved in, IDA PMID:23415230
- Sp1 (trans-acting transcription factor 1): acts upstream of or within, IDA PMID:22331133
- Srebf1 (sterol regulatory element binding transcription factor 1): acts upstream of or within, IDA PMID:22331133
- Stat3 (signal transducer and activator of transcription 3): acts upstream of or within, IDA PMID:26026268
- Taf1 (TATA-box binding protein associated factor 1): involved in, ISS
- Taf4 (TATA-box binding protein associated factor 4): involved in, ISO
- Tfcp2 (transcription factor CP2): involved in, IEA; ISO
- Thra (thyroid hormone receptor alpha): involved in, IDA PMID:8910441; ISO
- Thrb (thyroid hormone receptor beta): involved in, IEA; ISO
- Zbtb1 (zinc finger and BTB domain containing 1): involved in, ISS; IEA; ISO
- Zic3 (zinc finger protein of the cerebellum 3): involved in, IMP PMID:32868762

Genes annotated directly: involved in, IEA; ISS; ISO (10):
- Taf7 (TATA-box binding protein associated factor 7)
- Taf6 (TATA-box binding protein associated factor 6)
- Tbp (TATA box binding protein)
- Taf3 (TATA-box binding protein associated factor 3)
- Taf10 (TATA-box binding protein associated factor 10)
- Taf11 (TATA-box binding protein associated factor 11)
- Nr1h3 (nuclear receptor subfamily 1, group H, member 3)
- Vdr (vitamin D (1,25-dihydroxyvitamin D3) receptor)
- Taf12 (TATA-box binding protein associated factor 12)
- Taf13 (TATA-box binding protein associated factor 13)

Genes annotated directly: involved in, ISS; ISO (6):
- Pparg (peroxisome proliferator activated receptor gamma)
- Taf2 (TATA-box binding protein associated factor 2)
- Taf4b (TATA-box binding protein associated factor 4b)
- Taf5 (TATA-box binding protein associated factor 5)
- Taf8 (TATA-box binding protein associated factor 8)
- Taf9 (TATA-box binding protein associated factor 9)

Complexes and other annotated entities (11):
- RXRbeta-VDR nuclear hormone receptor complex: involved in, ISS
- RXRbeta-LXRbeta nuclear hormone receptor complex: involved in, ISS
- RXRalpha-RARalpha-NCOA2 retinoic acid receptor complex: involved in, NAS PMID:9430642
- RXRbeta-LXRalpha nuclear hormone receptor complex: involved in, ISS
- PPARgamma-NCOA2 activated nuclear receptor complex: involved in, ISS
- General transcription factor complex TFIID, Taf4b variant: involved in, ISS
- RXRalpha-LXRbeta nuclear hormone receptor complex: involved in, ISS
- RXRalpha-RXRalpha retinoic acid receptor complex: involved in, IDA PMID:1312497
- SMARCA3 - Annexin A2 - S100-A10 complex: involved in, IDA PMID:23415230
- RXRalpha-TRalpha nuclear hormone receptor complex: involved in, IDA PMID:8910441
- Alternative nuclear cap-binding complex: involved in, NAS PMID:26382858
